proliferative vasculopathy and hydranencephaly-hydrocephaly syndrome
Xenopus tropicalis, Alliance of Genome Resources disease annotations

A syndrome characterized by hydranencephaly, glomeruloid vasculopathy of the central nervous system and retinal vessels, diffuse clastic ischemic lesions of the brain stem, basal ganglia, and spinal cord with calcifications, and fetal akinesia with arthrogryposis that has material basis in homozygous or compound heterozygous mutation in the FLVCR2 gene on chromosome 14q24.3.

Identifier: DOID:0111666
Synonyms: cerebral proliferative glomeruloid vasculopathy; encephaloclastic proliferative vasculopathy; EPV; FLVCR2-related condition; Fowler syndrome; Fowler vasculopathy
Parent terms: is a autosomal recessive disease; is a syndrome; is a hydranencephaly
Evidence codes: IEA electronic annotation

Associated genes (3):
- flvcr2 (FLVCR choline and putative heme transporter 2): implicated via orthology, IEA based on FLVCR2 (Hsa), Flvcr2 (Mmu)
- slc7a1 (solute carrier family 7 (cationic amino acid transporter, y+ system), member 1): implicated via orthology, IEA based on HNM1 (Sce)
- slc7a3 (solute carrier family 7 member 3): implicated via orthology, IEA based on HNM1 (Sce)
